Organism: Rattus norvegicus (genes given as human orthologs)
Source: Harmonizome dataset MoTrPAC Rat Endurance Exercise Training
Set type: tissue sample
Association: gene-tissue sample association by differential expression of gene across tissue samples
Measurement: gene expression by RNA-seq

High expression (135):
CBLN3, CDSN, CCL11, REC8, CTSW, CES1, MNDA, BNIP2, ANTXR2, TRIM25, TMEM179B, SLC6A4, TNFRSF10B, TAS1R3, FAM110D, LRRC17, TLR5, ARHGAP42, NGF, CRTC2, TMEM63A, FAM217A, COL28A1, NFE2, TBX2,
TCF19, ZBTB42, RUNX3, CD8A, MCOLN3, AP1G2, CATSPERE, CNKSR3, TTI2, TMEM106A, MRGPRF, DUSP5, IL16, KCNH3, CIITA, CYSLTR1, MS4A14, MEIS2, BANP, TFEB, TMEM129, ASAP3, EOMES, EXPH5, ATRX,
CD300E, EMP2, CLEC9A, HOMER3, PLEKHF1, SPDEF, HSF1, ABRA, PXN, SLC10A3, DEAF1, DCAKD, TREML2, PPDPF, FHOD1, E4F1, REEP4, POLA2, ANKRD33B, ANAPC16, CIROP, TRPM5, TTC13, RSBN1L, F8,
CPVL, MLH1, FILIP1L, UQCC4, HAUS5, DUOX1, TSPAN9, KMT5C, PDLIM1, CCNJL, PPM1J, HEATR4, RNF220, TRIOBP, PLEKHG3, PHLDB2, GSAP, CCDC97, CHRNA1, CIZ1, UTP14A, NAT9, ARID3B, AKT1S1, MAP3K7CL,
PIGR, GPR108, NMNAT1, DHRS7C, APLNR, IFITM2, MAP4K4, ITGA11, POU2AF3, GNAT1, CLN6, ZNF865, RETREG3, ICAM2, KDM1B, DLL4, PATL1, ZCCHC8, MSL1, GORASP2, P2RY2, MAPK13, TRADD, DDIAS, PCDH12,
SNX17, CTSC, RELA, PLK5, SCAMP4, ABI3BP, MEDAG, CIAO2A, SAMD13, TNIP2

Low expression (75):
PKDREJ TMEM102 MCM10 CEP55 STEAP4 WASHC3 EIF3E FBXO24 DPEP2 RHBG CLEC1A CTBS MRPS24 MFAP4 APIP CLEC4A FXYD2 IHH TMEM60 SLC23A3 COPG2 WNT9B CCN4 ING5 SIGIRR
CCDC158 FMO5 XRN2 HSD17B13 CHCHD10 NEK9 FANK1 TEX30 DENND1B SLC1A7 MLPH WNT10B SP6 FUT2 MED11 GGT5 CAPS2 SLAMF1 LILRB4 SIGLEC8 ASNSD1 FAAP24 PRDM1 EPS8L1 THAP6
VRK1 IL1B NUBPL ORMDL2 PMS1 UQCC6 NSUN2 CGAS ACTL7A SAMSN1 STAT3 CXCL9 PRICKLE3 EXOC5 TICAM1 ADPRM SPATA46 SAAL1 IGBP1 GASK1B SMUG1 LIPT1 PDIA5 SELE RBM46

Gene set: t54-hypothalamus_female_2w
rat tissue sample identified by [tissue]_[sex]_[age in weeks] (Molecular Transducers of Physical Activity Consortium)
